# water transport (GO:0006833)

Organism: Mus musculus
Source: miEAA, GO Annotations indirect mature

microRNAs (27):
- mmu-miR-10a-5p
- mmu-miR-669e-5p
- mmu-miR-1894-5p
- mmu-miR-1952
- mmu-miR-1195
- mmu-miR-665-3p
- mmu-miR-1298-5p
- mmu-miR-509-5p
- mmu-miR-10b-5p
- mmu-miR-339-5p
- mmu-miR-876-5p
- mmu-miR-664-3p
- mmu-miR-9-5p
- mmu-miR-1199-5p
- mmu-miR-431-5p
- mmu-miR-694
- mmu-miR-3089-5p
- mmu-miR-340-5p
- mmu-miR-181b-5p
- mmu-miR-3473c
- mmu-miR-804
- mmu-miR-181c-5p
- mmu-miR-181a-5p
- mmu-miR-706
- mmu-miR-3090-3p
- mmu-miR-136-5p
- mmu-miR-181d-5p
